Transcription factor: ZEB1 (zinc finger E-box binding homeobox 1)
Species: Homo sapiens
Database: ChEA3 tissue library, all tissues
Content: genes co-expressed with the factor in samples of this tissue

Co-expressed genes (300):
MAP2K6, HSBP1, SNRPGP14, GOLGA2P2Y, RP11-12A20.4, POT1, KIAA0408, CSMD3, PAICSP4, KIR3DL2, CCDC88A, DKKL1, ZNF114, RP11-1378G18.1, RP11-182J1.14, RP4-775C13.1, RP11-586K12.13, PIERCE2, TOGARAM1, LRRC37A5P, TRAV8-6, RBFOX2, STX7, ACVR2B, PON2,
PTPRZ1, SEPTIN11, SLC1A3, HEY2, TPTE2P6, KRT8P4, VEGFC, LAGE3P1, TCF12, EMX1, RPL23AP49, MED19, CCND2, NOX1, AC025335.1, GPSM1, SGCB, NSMCE3, SEPTIN7, CDH11, RP11-413E6.11, LAMTOR5, SRGAP2B, CPSF6, RP11-454P7.3,
RP11-278C7.1, TARS3, EBF2, QKI, OSTM1, PCDHGC3, SLC35F1, MPDZ, RP11-312B8.2, RP11-959F10.5, PIGH, ITGA6, APBB2, RO60, RFTN2, SYT11, DCLK2, ZDHHC6, COPS8P2, REV3L, AC006042.8, C3orf70, ETV1, PCM1, PDGFRA,
CACNA2D1, PCDH19, SNX29P2, TMEM252, ZNF602P, SPDYA, SOX21, KIF1B, SPARC, KRT18P14, BTN2A1, PYGO1, RFX4, RP11-718B12.5, CFL2, RHOJ, LAMA2, MAP2, CRTAM, TCF4, APPL2, SYNPO2, COLGALT2, PTN, ETV5,
GRIA2, DIP2C, SPPL3, TRIB2, ATE1, PJA2, LAMA4, RYR3, CTD-3105H18.14, JAM3, DENND2A, LRRC66, SACS, CORO2B, VAX2, KLHDC8A, DDR2, POU3F3, ZFPM2, SEMA5A, GPR21, NRG1, APC, ARNT2, WSCD1,
LRCH3, EXD3, NBR2, FNDC5, LHFPL6, ARHGAP21, NFIA, ZNF623, ZCCHC24, SCD5, DBI, KIDINS220, FRMD4A, DNAJB4, RP11-478C6.5, NCAM1, KLRG1, CDK5R1, ANGPTL1, TBC1D5, PLXDC1, CTD-2666L21.1, MPPED2, NCAN, HEYL,
CNGB1, ITGB8, DDAH1, ATP1A2, TMEM47, PARVA, NLGN1, CDC14A, GPR173, PTPRG, ITGB1BP2, GUCY1A2, AKT3, CTNND2, PWWP2A, NBPF12, LDLRAD3, RBM5, PRRX1, LHFPL3, NLGN3, PDGFRB, CEP95, MARCKS, ENC1,
NUMBL, ENOX2, CYBRD1, NPAS3, SOS1, F2R, FZD3, SLC16A2, MAP1B, STXBP3, HMGB3P24, ZNF286A, BAZ2B, DPYSL2, MN1, AC004953.1, LPAR1, EFNB2, RP11-453N18.1, ZBTB20, EPN2, ZNF704, SNCAIP, MAML2, SASH1,
BMPR2, CHD9, DYNC2LI1, CCDC80, AL365202.1, SRR, PAFAH1B1, AGPAT4, ROBO2, PALLD, PRRG1, KIF21A, NDUFB5, CALD1, EFR3B, ACTC1, KIRREL2, TTLL5, RIMKLB, SHC3, SPATA6, TUBA1A, TRIM55, TEAD1, ZMAT3,
SORBS1, RPS6KA2, WDR41, GNAQ, PTPRD, RPS27P25, JAM2, RUFY3, LIN7A, SETBP1, SHC4, FAT4, SP8, CDK2AP1, FAM181B, RSRC2, SLC47A2, ATP1B2, LIX1L, IFT81, ILDR2, HEPN1, SCHIP1, HDAC9, CREB5,
ZNF37A, LRRC49, POU3F2, DST, PCDH18, SOX5, COL24A1, STARD13, PDILT, FOXG1, SCRG1, VOPP1, RSPRY1, ATRX, SALL3, LRRC40, AASDHPPT, RP11-505K9.3, NYAP1, TMEM108, ZNF487, TFPI, HSD11B1L, ARL17A, DCLK1,
LPAR2, MEIOC, MAP4K4, CORO1C, CCDC3, ST8SIA1, WWTR1, RP11-228M15.1, SLC6A16, OLIG2, SANBR, EIF4ENIF1, NR1I3, EBF4, RBM8B, ZNF462, CHD2, SRGAP2C, ANGPTL2, RHEBP1, CEP112, ASPA, TMTC1, LRRC17, C9orf50
